Pathway: fosphenytoin pharmacokinetics pathway
Species: Homo sapiens
Database: Rat Genome Database Pathway Ontology annotations
Description: The pathway of processing - absorption, distribution, metabolism or elimination - of fosphenytoin, a prodrug used for the treatment of epilepsy. Genetic variations can result in changes in the availability of the drug.
Identifier: PW:0002297
Parent terms: is a fosphenytoin drug pathway
Evidence codes: EXP inferred from experiment

Genes annotated directly: EXP from SMPDB (4):
SCN5A, SNTB1, SNTA1, SNTB2
